# regulation of protein neddylation

Organism: Xenopus laevis
Source: Gene Ontology annotations
Aspect: biological process
Evidence codes: ISS sequence or structural similarity

Any process that modulates the frequency, rate or extent of protein neddylation.

Genes annotated directly (1):
- dcun1d3.L (DCN1, defective in cullin neddylation 1, domain containing 3 L homeolog): acts upstream of or within, ISS

Further genes annotated to more specific terms (5):
dcun1d1.L, dcun1d1.S, dcun1d2.L, dcun1d2.S, dcun1d3.S

Identifier: GO:2000434
Synonyms: regulation of RUB1-protein conjugation
Parent terms: is a regulation of protein modification by small protein conjugation or removal
Regulates: regulates protein neddylation
Child terms with annotated genes: negative regulation of protein neddylation (1); positive regulation of protein neddylation (6)
